# superficial stratum of PHyB-P

Organism: Mus musculus (genes given as human orthologs)
Source: Harmonizome dataset Allen Brain Atlas Adult Mouse Brain Tissue Gene Expression Profiles
Set type: tissue
Association: gene-tissue associations by differential expression of gene across tissues
Measurement: gene expression by in situ hybridization

High expression (736):
FGF21 ISL2 H2AZ2 UGT1A4 ADCYAP1 LGALS3 ASB9 DAXX SMAD2 CWC25 IGSF6 AQP7 RAD51B NMRK1 ACRV1 MUC13 BEX4 IL6R CLDN12 OR6S1 FBXO43 HACL1 CAPN9 C1orf146 ACTL7B
CPXM2 MEIOC EFCAB5 RBM6 CHAF1A LRIT1 PAX9 MAIP1 PHOSPHO2 MPO RAB38 MYOF CD300E ALDH1L1 ZNF395 DNAJC16 DNAJC13 FBLN1 RBM4 BSPRY ARSK SMPD2 PCTP USP16 MEPCE
MCCC2 ZNF275 IDO2 IL7R MBD6 CYP2E1 MND1 SPATA4 PI15 TOX4 GPATCH2 IL17RB SH3KBP1 MYCBPAP ADAMTS2 LRRN4CL ATG7 SLC25A38 CRIP3 FRG1 KRCC1 ZNF658 LOXL3 CMKLR2 LARS2
CDK18 ME2 SUSD1 USP50 SNF8 MYBPC2 PEX11G KIF2C MICU2 PLPP5 TMPRSS11A MKNK1 LRRC66 AKR1B10 TRIM71 CDX1 NUP155 PCBD1 CCL22 IFIT2 RNASE4 CLCC1 KERA PLEKHF2 WNT6
RPL12 PABPC4 REEP3 FIBP TMPRSS7 KIN NUPR1 FCRL5 EMG1 RCCD1 LTB4R ART4 FBP1 TNK1 RFC4 DES LIN28B USP1 PLSCR1 NYX HEMGN FOSL2 ALKBH3 CLRN3 DENND10
TAC1 CBY3 SEMA4A SLC16A10 ZC2HC1B CXCL17 P3H1 CRYBG2 KIF17 C1QTNF6 TFAP2D ARPC1B LDOC1 CHRDL1 CWC15 CYP39A1 SLC5A11 ALPI EMCN CHAD TEFM TMEM79 RBP3 RNASE10 BCS1L
GSTA3 TWSG1 MAPKAP1 MEOX1 HGFAC CEP41 NR1H3 NFIL3 TIMM50 MYLK ZNF205 UCK2 SLC5A2 CFAP58 GHRHR PITX2 BANF2 MSRB2 F13B RCAN1 WEE2 CFTR ANXA13 B3GNT3 ODF4
TIMP2 RNF135 AAR2 IGF2 KIF22 SNCAIP HDC RGS1 TGFBR1 CYP3A5 GOLT1B ZNF618 TTC3 NCSTN EMP3 MOGAT2 SLC26A6 NUTF2 UNG ARHGAP6 FAH ADM TBXAS1 INO80C CINP
DNAJC24 VWA5A ALPG IL2RA PKD2 JADE1 SLC28A2 COX16 DUSP19 HCK CNPY4 ITM2A SLC1A4 POLR2H DAPL1 RPS23 PLBD1 FKBP6 SYNGR2 TKT SMURF1 ACSS1 CD1D TMEM53 EBF3
HDAC11 DCXR TSLIG2 TAC3 NXNL1 YTHDF2 ANKS3 C19orf53 NR4A2 PIGL PDK4 FTCD AAAS DCPH1 NR2E3 DOCK6 C4orf33 TMEM253 MTARC1 MS4A6A SGSM1 BET1 LAIR1 FBP2 ADRB2
FLII GGT1 ARG1 RIPK3 PSMG2 OR5A1 FBXL20 TMC6 EMILIN1 HIF1A GSK3B TMEM168 FBXL4 ARID3A WIF1 IL22RA1 FLYWCH2 CRY1 HGD CXCL13 CFDP1 ADGRG6 NOX4 ITLN1 URI1
LSM2 RUFY2 SYNGR3 BSX SAA2-SAA4 ACSM4 MST1 YIPF7 GPR62 CLCF1 MKRN1 TGS1 SYPL2 SLC25A24 DCDC2 CST7 C1GALT1 OR7C2 BLOC1S6 APPBP2 MAPKAPK5 LRCH1 RBM12 C9orf40 JARID2
SDS GPN3 UGT2B28 RHEBL1 POLD2 ITGA10 TNFRSF11B GAN DHRS7C CHRM5 HHAT SEC22A LIN9 TAS2R60 CLDN10 PTS PACRGL SPON2 PELI2 PPCDC CDK20 P2RY10 FASTKD4 TMEM38B SERP1
PDIA5 BEND5 METTL21A PIGY LMBR1L C9orf152 CES4A CCDC122 ENOX2 FBXO32 HLA-DQA1 PIGP PHF1 CPN1 SKIDA1 GATC XPC ARHGAP17 NOC2L PILRA CRP PRKAB1 L2HGDH YDJC TOP3A
CENPN FGB RNF170 TRNT1 BDNF NHLH2 SLC6A3 ZFR FOXA1 TMEM209 LUC7L GTF2I RCBTB2 RAD51AP1 RBM11 CDC42EP5 IGSF10 WDR6 USB1 RMDN2 PLCD1 NPHS2 ABHD4 BPIFA3 FABP3
DDX20 GLO1 DNASE2 GNAS SLC7A5 TRIM39 CD247 PLA2G15 SPMIP8 RNF212 EPCIP NAPRT CIMIP4 FANK1 AEBP2 SCG5 NKG7 RBPMS DPH6 GET4 HMGCS2 PHLDA1 NCAM1 GAST SELP
KANSL3 PER3 CIB3 VKORC1 TTLL12 ARL10 ZMYND19 C19orf47 KPNA7 RLBP1 SKAP1 ZNF276 FOXJ3 USE1 CENPF IRGQ MACROD1 DCLRE1B RBM28 SARDH CCDC181 HOXD10 GPR35 F3 MYOZ1
KYAT1 CNST CD200R1 ZNG1A NDFIP1 MYO1C SLC35F6 NUP42 TDRD7 IGF2BP3 CD79A ABRA MGP HEATR6 CCDC182 ASB5 DCN CD320 NECAP2 BPIFB1 TMC3 TLR6 COL19A1 TEKTL1 ALDH9A1
TREX1 PANX3 LIAS JPH2 MARCO CD302 MAPKAPK3 TMED10 PPEF2 THEMIS CCN5 TMPRSS11D MATR3 DCAF11 FIBIN IFIT1B SPACA1 PRR5 PRSS50 ZC3H8 SPACA4 MLANA BHLHA15 SCAMP4 RTCB
RSU1 FABP5 ACP2 DERA VPS11 RBM17 RBM27 ITGB6 SLC18A2 PFDN5 KHDRBS2 LOC81691 TNFRSF17 DNAAF6 SPATS2 HSPB7 RERE PABPC4L PLOD2 SERPING1 SLC30A5 STX17 SOFU1 UBE2T PAM
ZDHHC4 PLA1A LEPR PIK3IP1 CCDC93 CDCA3 VPS16 MFSD6L VWA1 FGF4 RD3 EAF2 SCN7A CYB561D2 BAIAP2L1 HOXA10 CASTOR1 SPRTN HPX DENND4B POFUT3 WDR55 ENPP1 FGF20 PLEKHF1
MTHFD2 CYP4F12 THAP12 RAB23 RPS13 SLC46A3 PIEZO2 IL38 ZHX1 GAS1 RING1 DTX2 TAPBP RNF40 CORO1C CDKAL1 SCP2 RIC8A CHD4 ARMCX3 SFXN2 NKAIN4 HOOK3 RFX1 LTF
SHKBP1 RBPMS2 ZBTB24 ZNF518B APOF YWHAB SEC31B CRELD1 SIGLECL1 RBMX2 AK3 NXPH1 ING4 CETN3 CCN4 PAFAH2 MEGF6 AADAT NIT2 FXYD5 COL4A1 CD74 ADAMTS1 HARS2 BORA
USP29 PGM1 ANO1 GCGR CHD2 BGN FAM161B UBE2Q2 CIDEB CD81 TMEM184B TAOK3 STX12 MORN4 SCARA5 SCPEP1 COL9A1 ALOX15 SPAG11B SH3YL1 SLC17A2 MAST2 HSP90B1 PROM2 CD86
GPRC6A CTBP1 BAIAP2L2 ENG FAM114A2 PHF14 PARVG NAGS CHRNB1 FBXO8 GEMIN4 RYR3 CCDC68 PNN C1orf198 CDH3 FAM107B RFX6 LGALS9B ITIH1 TOP3B PLEK NRP2 GABRB1 ATXN10
XRCC4 ICAM2 RNF185 AMACR CD180 TNRC6A CREB3L3 SLA2 SHQ1 FAM161A C11orf24 GYS1 TIMCC NAT2 RAB27A CCDC127 NSG2 CPLANE1 ZNF267 APOC4 U2SURP PDGFRB RPA3 C1QL4 AMDHD2
XXYLT1 FGF3 GRAMD1A RPN2 CSNK1E VPS28 TADA2A PKHD1 GBP6 AFM LRRC40 RPP21 CTPS2 OASL EGF MYO1E ABHD14B OR2B11 SLC15A1 EML6 UPF3A C2orf80 SLC39A11 LHFPL4 MAP3K8
CCDC51 TMEM161B MBL2 CARHSP1 FAAP100 MPZL2 D2HGDH SGSM2 G3BP1 ZFP36 MAGEA11 CHRAC1 ARL9 LAP3 EP300 PIWIL4 IL11RA MGARP ALDH18A1 KIAA0753 MIB2 OLFML3 DBR1 CNGA2 GRIK2
GTF2IRD1 BRD1 CISH PNPLA2 RIPPLY3 ZNF2 CEP57L1 INSL5 COL2A1 ARL6 CD200 ZSWIM3 ABHD5 IL2RG CKAP2L SLC16A5 FOXL1 PKP3 MGAT1 BIRC5 IGBP1 GRIN2D MYG1 AP5Z1 REPS2
MS4A7 MED7 HYAL1 TMEM97 COX7A2 KCNJ8 RHBDF2 NME3 SLC6A11 SPATA33 SLC15A2

Low expression (719):
MARCHF9, PTPN20, ZNF367, YBX2, ZNF800, SPRED2, C19orf18, NAA30, CEP295, BARX1, LRRIQ1, FBXL15, HKDC1, OLFM4, PIGX, TRMT61A, SKP2, FPGT, EEF1AKMT2, CSAD, TBX4, GPKOW, SCNN1A, LMNB1, C16orf46,
UPK1A, PDCD2L, ZP3, TPCN1, PTRH1, MDFIC, NLRP4, TWIST1, FARP1, DYNC2I1, TKTL1, TICAM2, IL5, CDK6, CDKN2A, PIGB, MPHOSPH10, TMEM41A, ABCC5, LDAF1, CTRB2, GSC, TRPV2, OR4D5, STARD3,
ZNF471, ATAD2, FAM91A1, SLC38A11, ABHD6, MAFB, PRR29, PPARGC1B, LOC100652824, SCTR, SLC15A5, NKAP, GAB3, CNEP1R1, ANKRD17, MED20, HGS, SLC5A1, FKTN, CENPP, R3HDM4, SLC51B, GPBAR1, TP73, RP2,
VPS13A, SPACA9, CAMTA2, NUP188, METTL1, TSEN54, CFAP43, PLEKHG4, GLCCI1, LRRC36, MSRB1, RNF7, ZDHHC21, SYDE2, SYVN1, OPRD1, LRRN4, JMJD1C, LAPTM4B, DSTYK, STK10, GALR3, PRKD1, AKAP14, JAGN1,
KCTD17, ZDHHC3, SKA1, PTEN, CIMAP1A, GDF10, TRIM11, EMP2, RAVER1, DSC3, SLC38A9, ABRAXAS1, H2AJ, TRPA1, HARS1, NOCT, ATG12, PSMD12, PRADC1, FUT9, PTER, KRT35, ARID5B, MRPS24, PAPOLB,
BTBD2, GKN2, COQ3, C3orf18, ANKRD12, HPS1, KLHDC1, PTPRS, HOXC12, HS1BP3, TBC1D2, GFOD1, ISG20L2, HS3ST2, DCSTAMP, PCDHGB7, ZBTB17, WFIKKN2, SOX9, DLX4, CCDC121, DPF3, NEB, NDUFA8, TNRC18,
RNF20, TTLL4, RTP1, ZDHHC8, UNC50, LMTK2, NCBP1, HOXC4, CEP126, KRT79, MTDH, OAZ3, SPSB2, ULK1, EIF5B, PTPN4, FAR2, KIF11, UGT2B7, ABTB1, TENT4A, CRYGN, METTL3, CIT, ITGB1BP2,
TRIM10, ZNF799, SCYL3, DPP8, FOXA3, FEZF2, MSTN, CBL, DDX49, ROR1, MRPL34, CFAP53, CCT5, COX20, PLAC8L1, TCHHL1, AK7, CSNK1G3, FXYD3, MMP24, GCFC2, WDFY2, TSPYL5, ZNF804A, AHCYL1,
RNASEH1, RINT1, KLF13, PIGK, DIXDC1, ZSWIM4, WDR64, MEFV, FOXI2, BSN, AFF1, CREBBP, PIP5K1C, TOPORS, VRK1, KLHL41, E2F2, CKLF, ADCY1, KRT12, POLH, PLPP7, PAN2, ALOXE3, PATE2,
IFT88, ZNF513, PLPBP, CD8A, TNS4, ORMDL2, NDUFB6, SCFD1, VIRMA, NIT1, PNPLA5, CFAP157, FUT1, CBX6, AHNAK2, C18orf54, JADE3, DSC1, MTPAP, MNAT1, DOCK3, TRAPPC8, MECR, MAP2K7, SCRN3,
DMRTC2, FOXK1, CCDC126, NUP62, COPS7B, TMEM98, CEP20, GPATCH1, OTUD4, NELL1, SEPHS1, ZNF354C, CFAP44, HIF1AN, BRSK2, SMC3, ANKRD13C, SGCD, ZBTB16, BZW2, ATR, MIP, PLEKHG5, PACSIN3, SLC45A4,
SEC24D, PPIL1, PRKAG1, SERTAD2, BCOR, TNNT1, L3MBTL3, CTTN, GPR15, RPF1, BOLA1, SPIN4, IFT46, EMC10, FBXO36, CCT3, ZNF316, KCNK18, SLC22A14, FBXW7, NEK3, MSH6, RWDD3, UBXN1, USP44,
TRIM8, JMJD6, PDS5A, SMC4, UFD1, ABCG1, FAM3B, KIF1C, TEDC2, SLC4A5, CKAP2, RALGPS1, CELSR2, MRPL54, GPRIN3, PRKAA1, S100A4, CFAP96, TMED5, SRSF11, PABPN1L, HDGFL2, TYW1, DPP3, WDR59,
GP1BA, TBL1X, RAB3A, CRACR2A, MTRFR, SPOPL, KIF9, STAC, TRIM37, PCDHA13, EPC1, SCUBE2, PKP2, PIH1D1, PIGM, MRPL52, RTN4R, TPRG1, CCNO, MYDGF, HOXA7, TM2D2, RBP2, RBM3, SMOX,
RAD1, PPT1, MYOM2, NTN3, MECOM, SUPT4H1, ZKSCAN2, MRPL57, KDM4D, GIGYF2, DPH1, EFHC1, CHM, ZNF780A, POFUT4, KHNYN, PSMB2, EEF1AKMT1, TNPO2, FBXO42, FBXO16, POLRMT, CUL9, TRMT44, HDX,
ERBIN, DUOX1, SLX4IP, PKDREJ, SPAG4, GPN1, VPS26C, PIRT, NPTX1, HILPDA, KPNA1, NFAM1, NUP85, EVPL, KRT75, GID4, ANGPTL4, R3HCC1L, TRAPPC1, ROBO3, DARS1, E2F8, PLAA, PTPN9, TAF3,
DOK7, TRAT1, ARPC5L, ENTREP2, TCF12, ANGPTL6, ZNF444, GPCPD1, COBLL1, DGKI, WWP1, RIOX1, YTHDC1, LZTS1, GOLGA1, ARID5A, PLEKHM2, SPATA22, POLR3A, MYF5, KIAA1549L, NOL10, ATP5MK, TTI2, MYO1H,
NPAS3, ABCD2, CIP2A, KLHL3, RNF4, OVOS2P, GGPS1, IPO8, CFAP100, MSN, NET1, TCAIM, POLR1H, GNG13, PEDS1, SHISA6, SGCB, DCST1, RMC1, SLC25A26, KRT80, ZFP62, LOC100505767, IFT57, CNFN,
CCDC88A, BTNL2, GRIA3, PDCD6, TDP2, CTNNA2, RBFOX2, ZC3HAV1L, CCDC57, KDM5C, ZC3H12C, PRRT4, DHX38, SNRNP48, PGP, ACVR1C, SLC10A7, GTPBP3, PHOSPHO1, WDR7, IER5L, DDHD2, CHPF, NQO1, BNIP5,
LMAN2, CCNT1, TADA1, KLF12, DNAH11, ITPR2, SLC25A40, PCGF5, C2CD5, WDR38, IQCF5, STAR, ZNF770, NUP210L, PRPF39, CHRNA1, MED16, MGAT5, SKIC2, DTX4, MYRIP, OSTF1, DNAH5, MBIP, PRDM10,
PDPK1, IFNGR1, SPRYD7, IFT54, TRIM72, CCDC87, AK9, COG4, IL17RE, NFKBID, PNLIPRP1, RDH11, RLIG1, WASF2, ARHGEF39, MID1IP1, FH, MDH1B, SUMO3, LRRN2, NT5M, MRPL44, TNNT2, UFM1, MAPK13,
CSNK1G1, PURB, SRSF9, CNTRL, ZC2HC1A, BRD9, MPV17, ADRM1, TOGARAM1, ADA, TAMM41, WBP11, RPS19BP1, SLC4A7, KRI1, PRRT3, RMI1, YKT6, PCCB, SLC71A2, ZNHIT2, PCDHB11, SRR, STRA6, DLGAP3,
ATG14, PRDM15, GPHB5, AMIGO3, FCAMR, KCNK9, DRC5, IFT140, DIS3, BAG5, HPS6, UMODL1, ATP8B1, ZNF516, HDDC2, ATP13A3, GTSF1L, EXOC5, SAFB2, SIAH1, SIN3A, TNF, GDF7, CNOT7, DNAJB14,
TBC1D30, KLHL40, RAB11FIP2, HFE, OR8D4, SPRY3, SPPL2C, MEIS2, PDCD10, HIRA, RBM26, PDE10A, SEMA3E, SCAP, CNIH4, IL12RB2, DUSP5, HSF1, ANKRD35, CLDN18, PGBD1, PRRG2, KAT14, VTI1A, PLEKHG6,
BRMS1, PHF5A, DDA1, RNFT2, ERO1B, NGF, SUPV3L1, CHD9, PLCB1, RXYLT1, NSMCE3, NCAPD3, TNIK, GARIN5B, FBXL9P, PRSS46P, ADRA1A, ZNF385B, CTBP2, PCNX2, CC2D1B, ZNF585A, RPS6KA3, UBR1, SEMA5B,
URB1, GIPR, ZC3H11A, CIBAR1, TDO2, PWWP2B, CDK8, NSMCE4A, UBTD1, POLG, GDAP2, POR, GOPC, NAPA, SEMA6B, ELAC2, NOP10, BOD1L1, FIBCD1, GRAMD1B, PSPC1, ZDHHC14, MAP2K2, TEN1, CLPB,
CCNA1, PSMA8, OR10C1, PPP4R2, ZNF146, ACAD11, LIN28A, ACADVL, TTC9B, PPM1H, SNCB, FYRD1, HAUS3, DIAPH1, CCDC110, HIGD2A, MED23, SLC7A7, OSTN, CLPS, MTHFS, PSME4, RAB7A, AMD1, OCM,
GMEB2, UNC80, TMED9, PCDHGB4, EIF1AD, EMX2, TCEANC2, AP5S1, COL20A1, PEX11A, ASTE1, SLC26A9, HTR3A, MS4A13, LRCH2, NCOA1, DZIP3, DPY19L1, AP1AR, ARAP2, OPCML, MFAP3L, LPAR3, SMARCA4, RUMY1,
ADAM32, SOWAHD, PREB, LTAP1, COMMD7, BIVM, SMC1A, DNAL1, INTS15, CNNM2, TMEM167B, WTAP, GMPPA, ETNK2, REV3L, EFNB1, POP7, ATP2B2, MFRP
